# BATF (basic leucine zipper ATF-like transcription factor)

Organism: Homo sapiens
Source: ChEA3 tissue library, heart
Content: genes co-expressed with the factor in samples of this tissue

Co-expressed genes (300):
CST7, MCEMP1, GNA15, BCL2A1, CD300LF, AQP9, CXCR1, FCER1G, ACKR1, S1PR4, IFI30, SOD3, MARCO, C1QB, TMEM176A, S100A12, PILRA, C1QA, CD53, LAPTM5, CLEC4G, FGR, SIGLEC5, C1QC, GPX3,
PROK2, PHYHIP, CFP, CD14, FUT7, AIF1, IL1RN, SPI1, S100A9, FCGR3A, ALOX5, C1orf162, PRSS36, CCL23, NCF4, CLEC10A, OXCT2P1, SELPLG, CCL13, HCK, CTD-3214H19.16, LRRC25, TIPE2, FAM167B, VSIG4,
PLA2G2A, HLA-DRB3, TNFSF13, BCL3, IRF5, CD52, SRRM3, IGHV3-7, CCDC107, TYMP, IGLV2-11, SCN1B, GADD45G, DOK2, RARRES1, BATF3, RNASE1, ADAM8, C11orf96, IL2RG, CCN5, ITGAM, FES, IGHA1, SLAMF8,
CST3, S100A4, CFD, TCAP, CD300LB, NINJ1, CIDEB, CEACAM3, LYVE1, PTGDS, SLC43A3, TMEM176B, CXCR2, MAFB, TMEM205, RAMP3, IGLV2-14, ARHGAP30, IL4I1, HVCN1, CTSB, MS4A4A, RP11-326A19.5, ARRB2, SERP2,
IFITM2, SLC25A28, RASL11A, INAFM1, TMT1B, RAMP1, COX14, C3AR1, CCR1, BCL7B, GSN, SCARA5, GNGT2, CTSH, MARCHF2, TMIGD3, SIGLEC7, LSM10, TNFSF12, RASL12, FBXW4, IGLV2-8, PTAFR, CTSG, SERPINB6,
CIAO2B, MYO1F, CCL21, NLRP6, NENF, THEMIS2, AGPAT2, MAP1LC3A, SPR, DBNDD2, SURF1, CDK2AP2, FLOT1, AQP3, NOD2, CCND3, SERPINA3, FBP1, BAG1, NDUFAB1, NCF2, FXYD1, NALF2, DPP7, NRTN,
INSYN1, CLEC4GP1, NR1H2, S100A8, TNFSF12-TNFSF13, PRADC1, NDUFB2, TLE2, DTNBP1, PNPLA2, CLTB, MRPL24, MRPL34, MFNG, FOLR3, HP, NDUFA13, GTF3A, TMEM109, ZNF524, TMEM150B, AURKAIP1, FAM110D, CCL14, IGKV2-28,
MRPL41, A4GALT, CISD3, IGHV3-33, ZNF358, ECH1, CCL18, DOHH, IGLV3-10, MAF1, CHCHD10, CD163, ESAM, CD4, PDIA2, CD300C, IGLV3-21, ESRRA, TCN2, HPCAL1, NDUFAF8, COX4I1, IGKV1-9, MRPL54, CEBPB,
SIRT2, PMVK, FAM43B, IGHV4-39, MRPS24, NUDT8, TBXAS1, PLA2G5, MICOS10, NDUFA8, INPP1, PLAAT4, PIK3R5, KRT10, CAV3, FOLR2, POLR2J, MSRB2, RPS19BP1, IFI35, S100A1, MAP2K3, RILP, AQP1, CRYAB,
PSMB10, MSRA, G0S2, RHOD, HMOX2, NDUFA12, UBL4A, VEGFB, SERPING1, FUNDC2, CEACAM4, IGHV1-2, NDUFB10, B3GALT4, PTGES2, C19orf38, KCNK3, SOX18, TOMM40L, IGKV1-17, LYNX1, HAX1, IGKV1-33, BTBD6, MS4A6E,
ARHGDIG, FCMR, HSPA12B, VAMP5, NDUFB11, MRPL20, ZNF784, MB, C1orf115, LCN6, ATP5MC1, FFAR3, FPR3, TNIP2, PMP22, CCL19, C1R, GHRH, IL15RA, TMEM120A, KCNK1, MRPL33, TPPP3, NDUFB9, NCF1,
FBXW5, SPRYD3, SMIM1, MCRIP2, CYC1, IGKV1-6, AL513523.1, AL513523.2, PPP1R3F, IGHV1-46, MAPK11, IGLV3-19, PPP1R12C, KCNK7, AIP, RHOG, DUSP23, HIP1R, TUSC2, DHRS9, POLR3GL, ECSIT, NOC2LP1, CHADL, TLE5
